Organism: Homo sapiens
Source: Harmonizome dataset HuGE Navigator Gene-Phenotype Associations
Set type: phenotype
Association: gene-phenotype associations by automated GWAS curation
Measurement: genetic association by text-mining

Genes (45):
HTR2A, IGF2BP2, HSPA1B, HNF1A, CDKN2B, GCK, CDKAL1, F2, IL6, TLR2, IL1RN, HLA-DQB1, TCF7L2, F5, TNF, FTO, TLR6, IL13, HTR2C, HLA-DRB1, TLR4, CD14, CDKN2A, HLA-DQA1, FCGR2A,
IL1A, ACE, TLR1, IL10, PPARG, KCNJ11, TLR9, MMP16, MYLK, SERPINE1, HHEX, SLC30A8, ESR1, MBL2, SLC6A4, F7, MTHFR, CXCL8, HMGB1, IL1B

Set: Puerperal Disorders
